BLK (BLK proto-oncogene, Src family tyrosine kinase)
Homo sapiens, KEA3, STRING library

Content: functional partners from STRING

Associated proteins (1378):
A1BG-AS1, ABCC8, ABHD6, ABI1, ABI2, ABI3, ABL1, ACOXL, ACTR3C, ADAD1, ADM, AFAP1, AFDN, AFF3, AGRN, AICDA, AKNA, AKT1, AKT2, AKT3, ALB, ALG1, ALG11, ALG1L1P, ALG1L2,
ALG2, ALOX5AP, AMH, ANKHD1, ANKRD17, ANKRD33, ANKRD44, ANKRD54, ANKRD55, ANKRD63, ANO9, AP1G2, APBB1IP, APBB3, APC, APC2, APOA1, APOL1, APPL1, AR, ARCN1, ARF1, ARF3, ARF4, ARF5,
ARF6, ARHGAP15, ARHGAP25, ARHGAP27, ARHGAP30, ARHGAP9, ARHGEF1, ARL1, ARL10, ARL11, ARL13B, ARL14, ARL15, ARL16, ARL17A, ARL17B, ARL3, ARL4A, ARL4C, ARL4D, ARL5A, ARL5B, ARL5C, ARL6, ARL8A,
ARL8B, ARL9, ARRDC5, ASB2, ATAD2B, ATF6B, ATG5, ATP5F1A, ATP5F1B, ATP5F1C, ATP5F1D, ATP5F1E, ATP5IF1, ATP5ME, ATP5MF, ATP5MG, ATP5MK, ATP5PB, ATP5PD, ATP5PF, ATP5PO, ATP7A, ATXN2, ATXN2L, AURKA,
AURKB, AURKC, AXIN1, AXIN2, AZI2, B2M, BACE1, BACH2, BANK1, BCAR1, BCAS2, BCL11A, BCL2, BCL2A1, BCL2L1, BCL2L11, BCL3, BCL6, BCR, BDNF, BEST1, BEST2, BIRC2, BIRC3, BIRC6,
BLNK, BLTP1, BLTP2, BLTP3A, BMP10, BMP15, BMP2, BMP3, BMP4, BMP5, BMP6, BMP7, BMP8A, BMP8B, BPTF, BTK, BTLA, BTNL2, BUB1B-PAK6, C10orf67, C1QA, C1QB, C1QC, C1QTNF2, C3AR1,
C4A, C4B, C5AR1, C8orf74, CA5B, CA8, CA9, CAMK1, CAMK1D, CAMK1G, CAMK2A, CAMK2D, CAMK2G, CARD11, CARD9, CASK, CASKIN2, CASP3, CASP8, CAV1, CAV3, CBFB, CBL, CBLB, CBLC,
CCL21, CCL4, CCR1, CCR2, CCR3, CCR4, CCR5, CCR6, CCR7, CCR9, CCRL2, CD101, CD163, CD180, CD19, CD1C, CD2, CD22, CD226, CD244, CD247, CD27, CD28, CD37, CD3D,
CD3E, CD3G, CD4, CD40, CD40LG, CD44, CD48, CD5, CD52, CD58, CD59, CD69, CD72, CD74, CD79A, CD79B, CD80, CD81, CD86, CD8A, CDC34, CDC42, CDIPT, CDK1, CDK10,
CDK15, CDK16, CDK17, CDK18, CDK2, CDK3, CDK4, CDK5, CDK6, CDKL2, CDKL4, CDKN2A, CDKN2C, CEP72, CERS1, CFB, CFL1, CFL2, CHD1L, CHEK1, CHKA, CHKB, CIITA, CISD2, CISH,
CLEC16A, CLEC4A, CLECL1, CLIC1, CLIC2, CLIC3, CLIC4, CLIC5, CLIC6, CLIP4, CNKSR1, COL11A2, COPB2, CORO1A, CPLANE2, CR2, CREB1, CREBBP, CRIPTO, CRK, CRKL, CRP, CSF1R, CSF2RA, CSF2RB,
CSK, CSMD1, CSNK2B, CTLA4, CTR9, CTSS, CTTN, CXCR3, CXCR4, CXCR5, CYBB, CYTH4, CYTIP, DAAM1, DAAM2, DAB1, DAB2, DAPP1, DDX6, DERA, DERL1, DERL2, DERL3, DIRAS1, DIRAS2,
DIRAS3, DLG3, DLG4, DLG5, DMC1, DNAH10, DNAJC27, DNAJC6, DNASE1L3, DNTT, DOCK10, DOCK2, DOCK8, DOK1, DOK2, DOK3, DOK4, DOK5, DOK6, DOK7, DSG1, DSG2, DSG4, DSTN, DUSP14,
DUSP2, DVL1, DVL2, DVL3, EBF1, ECM2, EDEM2, EEF1AKMT3, EEF1E1, EEF2, EEIG1, EEIG2, EFNA1, EFNA2, EFNA3, EFNA4, EFNA5, EFNB1, EFNB2, EFNB3, EFS, EGF, EGFL7, EGFLAM, EGFR,
EIF2A, EIF6, ELF1, ELF2, ENO1, ENO2, ENO3, ENO4, EP300, EPHA1, EPHA2, EPHA3, EPHA4, EPHA5, EPHA6, EPHA7, EPHB1, EPHB2, ERAP1, ERAS, ERBB2, ERBB4, ERLEC1, ESPL1, ESR1,
ETNK1, ETNK2, ETS1, EVI2B, EVL, EVPL, EYS, FAIM, FAM167A, FAM167B, FAM174C, FAM217B, FAM78B, FAS, FCER2, FCGR2A, FCGR2B, FCGR3B, FCMR, FCRL1, FCRL2, FCRL3, FCRL5, FCRLA, FER,
FES, FGD3, FGF13, FGF2, FGR, FHDC1, FKBP10, FKBP11, FKBP14, FKBP15, FKBP1A, FKBP1B, FKBP1C, FKBP2, FKBP3, FKBP4, FKBP5, FKBP6, FKBP7, FKBP8, FKBP9, FMN1, FMN2, FMNL1, FN1,
FNDC4, FOSB, FOXA2, FOXM1, FOXP3, FRAT1, FRAT2, FRMPD2, FRS2, FRS3, FSD1L, FYB1, FYN, GAB1, GAB2, GAK, GAPDH, GATA1, GATA3, GATA4, GATA6, GCK, GCKR, GCM2, GDF1,
GDF10, GDF11, GDF15, GDF2, GDF3, GDF5, GDF6, GDF7, GDF9, GEM, GFI1, GIN1, GLIS3, GLMN, GLYR1, GNA12, GNAI2, GNAL, GNG12, GNRH1, GOPC, GP1BB, GP6, GPC1, GPN2,
GPR174, GPR55, GPR65, GRAP, GRAP2, GRAPL, GRB10, GRB2, GRB7, GRID2IP, GRIN2A, GRIN2B, GRIP1, GRIP2, GSDMB, GTF2I, GTSF1, GYS1, GYS2, HACE1, HAX1, HCK, HCLS1, HELZ2, HGS,
HIPK4, HLA-B, HLA-C, HLA-DOB, HLA-DPB1, HLA-DQA1, HLA-DQA2, HLA-DQB1, HLA-DQB2, HLA-DRA, HLA-DRB1, HLA-G, HMOX2, HNF1A, HNF1B, HNF4A, HPCAL4, HRAS, HRK, HSP90AA1, HSP90AB1, HSP90B1, HSPBP1, HSPG2, HTR3C,
HUNK, ICA1, ICOS, IER3IP1, IFIH1, IFNG, IGDCC3, IGF1, IGF2, IGHV3-11, IGHV3-15, IGHV3-43D, IGHV4-38-2, IGLL1, IGLL5, IGSF6, IKBKG, IKZF1, IKZF3, IL10, IL12RB1, IL12RB2, IL16, IL17A, IL1A,
IL1R1, IL1RN, IL2, IL21R, IL23R, IL24, IL26, IL2RA, IL2RB, IL2RG, IL3, IL4, IL6, IL7R, ILKAP, INF2, INHA, INHBA, INHBB, INHBC, INHBE, INPP5B, INPP5D, INPP5E, INPP5J,
INPP5K, INPPL1, INS, INS-IGF2, IQSEC1, IRAG2, IRAK1, IRAK4, IRF2, IRF4, IRF5, IRF7, IRF8, IRGM, IRS1, IRS2, IRS4, ITGA2, ITGA4, ITGAL, ITGAM, ITGAX, ITGB1, ITGB2, ITGB7,
ITGBL1, ITK, ITPKC, ITPR1, ITPR3, ITSN1, ITSN2, JAK3, JAZF1, JUN, JUP, KCNA5, KCNJ11, KCNMA1, KCNN2, KDM6A, KDM6B, KIAA1614, KIF11, KIF16B, KIF20A, KIF20B, KIF21B, KIF23, KIF2A,
KIF2C, KIF5A, KIF5B, KIF5C, KIR2DL3, KIT, KLF10, KLF11, KLF2, KLHDC10, KLHL6, KRAS, KRT1, KRT9, LAPTM5, LAT, LAX1, LCK, LCP1, LCP2, LDLRAP1, LEF1, LEFTY1, LEFTY2, LILRA4,
LILRB1, LILRB3, LINGO3, LNX1, LNX2, LONRF2, LPAR5, LPXN, LRG1, LRGUK, LRIT1, LRIT3, LRP8, LRRC18, LRRC61, LRRK2, LSP1, LTB, LY86, LY9, LYN, LYST, MACIR, MAGI3, MALT1,
MAP2K1, MAP2K2, MAP2K3, MAP2K5, MAP2K6, MAP2K7, MAP3K15, MAP3K5, MAP3K6, MAP3K8, MAP4K1, MAPK1, MAPK10, MAPK11, MAPK12, MAPK13, MAPK14, MAPK15, MAPK3, MAPK4, MAPK6, MAPK7, MAPK8, MAPK9, MAPKAPK2,
MAPKAPK3, MAPKAPK5, MARCO, MAST1, MAST4, MCL1, MCMDC2, MECP2, MEF2B, MELK, MET, MFHAS1, MFNG, MGAT4A, MIB1, MIB2, MKNK2, MMEL1, MMP3, MPDZ, MPEG1, MRAS, MRPL16, MS4A1, MSH5,
MSRA, MSTN, MTCL1, MTMR6, MTMR8, MTMR9, MTOR, MYC, MYD88, MYLK4, MYO1D, MYO1E, MYO1F, MYO1G, MYSM1, MZB1, NAA25, NAALADL2, NCF2, NCK1, NCK2, NCKAP1L, NEDD4, NEIL2, NEK2,
NEK6, NEK7, NEO1, NEUROD1, NFKB1, NFKB2, NFKBIL1, NGEF, NGF, NHERF1, NHERF2, NHERF4, NIBAN3, NIM1K, NKAP, NKAPL, NKX6-1, NKX6-2, NME8, NMNAT2, NOD1, NOD2, NODAL, NOS3, NPTN,
NRAS, NRROS, NTF3, NTF4, NUMB, NUMBL, NYX, OCRL, ODC1, OLIG3, OPRL1, OR2B6, OR2H2, OR52N4, ORMDL1, ORMDL2, ORMDL3, OS9, P2RX5, P2RY10, P2RY8, PADI4, PAFAH1B1, PAG1, PAK1,
PAK2, PAK3, PAK4, PAK5, PAPLN, PARD3, PARD3B, PARD6A, PARD6B, PARD6G, PARVG, PASK, PATJ, PAX4, PAX5, PBX1, PDCD1, PDGFB, PDGFRB, PDIK1L, PDP1, PDP2, PDPK1, PDX1, PDZD11,
PDZD2, PDZD7, PDZK1, PEAK1, PELI1, PES1, PGR, PHB2, PHF19, PHKG1, PHKG2, PHLPP2, PHRF1, PI3, PI4KB, PICK1, PIDD1, PIGA, PIK3CA, PIK3CB, PIK3CD, PIK3CG, PIK3R1, PIK3R2, PIK3R3,
PIM1, PIM2, PIM3, PINLYP, PIP4K2C, PKLR, PKM, PLCB1, PLCB2, PLCB3, PLCB4, PLCD1, PLCD3, PLCD4, PLCE1, PLCG1, PLCG2, PLCH1, PLCH2, PLCL1, PLCL2, PLCZ1, PLD1, PLD2, PLD4,
PLEK, PNCK, PNOC, POU2AF1, PP2D1, PPARG, PPEF1, PPEF2, PPM1A, PPM1B, PPM1D, PPM1E, PPM1F, PPM1G, PPM1K, PPM1L, PPM1N, PPP1CA, PPP1CB, PPP1CC, PPP1R12A, PPP1R12B, PPP1R12C, PPP1R14A, PPP1R14C,
PPP1R16B, PPP2CA, PPP2CB, PPP2R5A, PPP2R5B, PPP2R5C, PPP2R5D, PPP2R5E, PPP3CA, PPP3CB, PPP3CC, PPP4C, PPP5C, PPP5D1P, PPP6C, PPTC7, PRDM1, PREB, PREX1, PREX2, PRKAA1, PRKAA2, PRKACA, PRKACB, PRKACG,
PRKCB, PRKCD, PRKCQ, PRKX, PSD3, PSD4, PSKH2, PSMB9, PSORS1C1, PSTPIP1, PSTPIP2, PTEN, PTGER4, PTK2, PTK2B, PTPA, PTPN1, PTPN11, PTPN12, PTPN13, PTPN14, PTPN18, PTPN2, PTPN20, PTPN21,
PTPN22, PTPN23, PTPN3, PTPN4, PTPN5, PTPN6, PTPN7, PTPN9, PTPRA, PTPRB, PTPRC, PTPRCAP, PTPRD, PTPRE, PTPRF, PTPRG, PTPRH, PTPRJ, PTPRK, PTPRM, PTPRN, PTPRN2, PTPRO, PTPRQ, PTPRR,
PTPRS, PTPRT, PTPRU, PTPRZ1, PTTG1, PXK, PXN, RAB11A, RAB11B, RAB12, RAB14, RAB25, RAB2A, RAB2B, RAB39A, RAB39B, RAB42, RAB4A, RAB4B, RABGEF1, RABL2A, RABL2B, RAC1, RAC2, RAC3,
RAD51, RAD51B, RAD51C, RAD51D, RAG1, RAG2, RALA, RALB, RALGPS2, RAP1A, RAP1B, RAP2A, RAP2B, RAP2C, RAPGEF1, RASA1, RASAL3, RASD1, RASD2, RASGRF1, RASGRF2, RASGRP1, RASGRP2, RASGRP3, RASL10A,
RASL10B, RASL11A, RASL11B, RASL12, RBPJ, REL, RELN, REM1, REM2, RERG, RERGL, RESP18, RFX6, RGS1, RGS10, RGS11, RGS12, RGS13, RGS14, RGS16, RGS17, RGS18, RGS19, RGS2, RGS20,
RGS21, RGS3, RGS4, RGS5, RGS6, RGS7, RGS8, RGS9, RHBDL3, RHEB, RHEBL1, RHOA, RHOB, RHOBTB1, RHOBTB2, RHOBTB3, RHOC, RHOD, RHOF, RHOG, RHOH, RHOJ, RHOQ, RHOT1, RHOT2,
RHOU, RHOV, RIN3, RIOK3, RIT1, RIT2, RNASE3, RND1, RND2, RND3, RPL10, RPL10L, RPS26, RPS6KB1, RPS6KB2, RRAD, RRAS, RRAS2, RTP2, RUBCNL, RUNX1, RUNX3, S1PR1, SAMD5, SAMSN1,
SASH1, SASH3, SCGB1A1, SCUBE1, SEC61B, SELL, SELP, SENP1, SFN, SGK1, SGK2, SGK3, SH2B3, SH2D1A, SH2D1B, SH3BP1, SH3BP2, SH3BP5, SH3PXD2A, SHANK1, SHANK2, SHB, SHC1, SHC2, SHC3,
SHC4, SHMT1, SHMT2, SIAE, SIL1, SIT1, SKP1, SLA, SLAMF1, SLC11A1, SLC11A2, SLC15A1, SLC15A2, SLC15A3, SLC15A4, SLC19A2, SLC22A4, SLC2A2, SLC2A6, SLC30A4, SLC67A1, SMIM21, SNCA, SNRPD1, SOCS2,
SOCS3, SOCS4, SOCS6, SOS1, SOS2, SOX13, SP1, SP100, SP110, SP140, SP140L, SPI1, SPIB, SPNS1, SPNS3, SPON1, SPRED2, SRBD1, SRC, SRRM1, SSB, STAM2, STAMBP, STAP1, STAT1,
STAT3, STAT4, STAT5A, STAT5B, STAT6, STK10, STK11, STK17B, STK24, STK3, STK32A, STK38, STK38L, STK4, STK40, STYX, SULT1A1, SULT1A2, SULT1A3, SULT1A4, SULT1B1, SULT1C2, SULT1C3, SULT1C4, SULT1E1,
SYCP3, SYK, SYNJ1, SYNJ2, SYNJ2BP, TAB1, TAF7, TAF7L, TAFAZZIN, TAGAP, TAMALIN, TASL, TBC1D10C, TBCE, TBKBP1, TBX21, TCF3, TCF7, TCL1A, TCTA, TDP2, TEN1-CDK3, TERT, TGFB1, TGFB2,
TGFB3, TIAM1, TLR1, TLR10, TLR2, TLR3, TLR4, TLR5, TLR6, TLR7, TLR8, TLR9, TMEM116, TMEM70, TMEM80, TNF, TNFAIP3, TNFRSF10A, TNFRSF13B, TNFRSF13C, TNFRSF14, TNFRSF17, TNFRSF1A, TNFRSF1B, TNFRSF25,
TNFRSF9, TNFSF13, TNFSF13B, TNFSF4, TNIP1, TNK2, TNPO3, TNS1, TNS2, TNS3, TNS4, TNXB, TOM1L1, TOX, TP53, TP53RK, TRAF1, TRAF3, TRAF3IP3, TRAF5, TRAF6, TRAF7, TRAP1, TRAPPC11, TRIB1,
TRIB2, TRIB3, TRIM21, TRIM22, TRIM23, TRIM34, TRPC4, TRPV4, TRPV6, TSPAN8, TSSK1B, TSSK2, TSSK3, TSSK4, TSSK6, TTC24, TYK2, UAP1, UAP1L1, UBASH3A, UBE2A, UBE2B, UBE2C, UBE2D1, UBE2D2,
UBE2D3, UBE2D4, UBE2E1, UBE2E2, UBE2E3, UBE2G1, UBE2I, UBE2J1, UBE2K, UBE2L3, UBE2L6, UBE2N, UBE2O, UBE2R2, UBE2S, UBE2T, UBE2U, UBE2W, UBE2Z, UBE3A, UGP2, UHMK1, ULK3, UNC79, UNC80,
UNG, USH1C, USO1, USP32, VASP, VAV1, VAV2, VAV3, VCAM1, VEGFA, VLDLR, VPREB1, VPREB3, VPS35, WAS, WASL, WDFY3, WDFY4, WDR64, WFS1, WHRN, WIPF1, XBP1, XCL2, XKR6,
XRCC3, XXYLT1, YBX3, YES1, YWHAB, YWHAE, YWHAG, YWHAH, YWHAQ, YWHAZ, ZAP70, ZBTB32, ZEB1, ZFP57, ZFYVE1, ZFYVE19, ZGLP1, ZKSCAN4, ZNF22, ZNF512, ZNF536, ZNF618, ZNF622, ZNF667, ZNF804A,
ZNF831, ZSCAN26, ZSCAN9
